Organism: Homo sapiens
Source: Harmonizome dataset GO Molecular Function Annotations 2015
Set type: molecular function

Genes (605):
ABCA1, ABCG1, ACBD4, ACBD5, ACBD6, ACBD7, ACOT11, ACOT12, ACOX1, ADAP1, ADAP2, ADH4, ADH5, ADH7, AGAP1, AKR1C1, AKR1C2, AKR1D1, AKT1, ALB, ALDH1A1, ALDH1A2, ALOX15, ALOX15B, ALOX5AP,
AMER1, AMER2, AMER3, AMPH, ANKFY1, ANXA1, ANXA10, ANXA11, ANXA13, ANXA2, ANXA3, ANXA4, ANXA5, ANXA6, ANXA7, ANXA8, ANXA8L1, ANXA9, AP2A2, AP2M1, APBA1, APOA1, APOA2, APOA5, APOB,
APOC1, APOC2, APOC3, APOD, APOE, APOF, APOH, APOL1, APOL2, APOL3, APOL4, APOL5, APOL6, APOLD1, APOM, AR, ARAP1, ARAP2, ARAP3, ARFIP1, ARFIP2, ARHGAP26, ARHGAP32, ARHGAP33, ARHGAP44,
ARHGAP9, ARL6, ASAP1, ATP1A1, ATP1A2, ATP1A3, ATP5MC1, ATP5MC2, ATP5MC3, ATP8B1, AXL, BAD, BAIAP2L2, BAX, BBS5, BDH1, BIN2, BPI, BPIFA1, BPIFA2, BPIFA3, BPIFB1, BPIFB2, BPIFB3, BPIFB4,
BPIFB6, BPIFC, BTK, C2CD4A, C2CD4B, C2CD5, C8G, CADPS, CADPS2, CALB1, CAV1, CAVIN2, CCDC88A, CD14, CD1A, CD1B, CD1C, CD1D, CD1E, CD300A, CD36, CD55, CDIPT, CDK5R2, CEACAM5,
CERT1, CETP, CHMP2A, CHMP4A, CHPT1, CLEC4F, CLINT1, CLIP3, CLVS1, CLVS2, COMMD1, COQ9, CPNE1, CPNE3, CPNE6, CPS1, CPTP, CRABP1, CRABP2, CRP, CYP11A1, CYP21A2, CYP26A1, CYP26B1, CYP26C1,
CYP3A4, CYTH1, CYTH2, CYTH3, CYTH4, DAB2, DAB2IP, DAPP1, DBI, DEFB114, DGKA, DGKD, DLC1, DNM1L, DOC2A, DOC2B, DOK7, DPEP1, DROSHA, DYSF, EEA1, EPB41, EPN1, EPN2, EPN3,
ESR1, ESR2, ESRRA, ESRRB, ESRRG, ESYT1, ESYT2, ESYT3, F10, F3, FABP1, FABP12, FABP2, FABP3, FABP4, FABP5, FABP6, FABP7, FABP9, FCHO2, FER, FERMT2, FES, FFAR1, FFAR2,
FFAR3, FFAR4, FNBP1, FNBP1L, FRMPD2, FRMPD4, GAB2, GAS6, GBF1, GC, GLTP, GOLPH3, GOLPH3L, GPAA1, GPER1, GPIHBP1, GPR119, GPR12, GPR183, GRB7, GRK5, HDLBP, HIP1, HIP1R, HNF4A,
HS1BP3, HSD11B2, HSPA2, HSPD1, IGF2R, IL2, ING2, INPP4B, IQGAP1, IQGAP2, IQSEC1, IRX5, ITPR1, ITPR2, ITPR3, JCHAIN, JPH2, KCNJ1, KCNJ2, KIF16B, KL, KRIT1, LAMA1, LAMB1, LAMC1,
LANCL2, LBP, LCN12, LDLRAP1, LIPF, LPAR1, LPAR2, LPAR3, LPAR4, LPL, LRAT, LRBA, LTC4S, LYN, LYST, MAL, MAP1LC3A, MAPKAP1, MARK1, MARK2, MCF2L, MCTP1, MCTP2, MELK, MFGE8,
MGLL, MICALL1, MITD1, MPPE1, MTM1, MTTP, MVB12A, MVB12B, MYO10, MYO1B, MYO1E, MYO1G, MYOF, NBEA, NBEAL2, NCF1, NCF4, NDUFAB1, NF1, NISCH, NOXO1, NPC1, NPC2, NR1H3, NR1H4,
NR2F2, NR3C1, NR3C2, NR5A1, NR5A2, NSFL1C, NSMAF, OGT, OPHN1, OPN4, OPN5, OSBP, OSBP2, OSBPL10, OSBPL11, OSBPL1A, OSBPL2, OSBPL3, OSBPL5, OSBPL6, OSBPL7, OSBPL8, OSBPL9, OTC, OXER1,
P2RX2, P2RX7, PACSIN1, PACSIN2, PACSIN3, PAFAH2, PAQR5, PAQR7, PAQR8, PARD3, PASK, PCLO, PCTP, PCYT1A, PDIA2, PEBP1, PEX3, PFN1, PFN2, PFN3, PFN4, PGGT1B, PGR, PGRMC1, PGRMC2,
PHF12, PHLDA3, PICALM, PIGK, PIGU, PIK3C2A, PIK3C2B, PIK3C2G, PITPNA, PITPNB, PITPNC1, PITPNM2, PITPNM3, PLA2G15, PLA2G1B, PLA2G2A, PLA2G4A, PLA2G4C, PLA2G7, PLCB1, PLCD1, PLD1, PLD2, PLEK, PLEKHA1,
PLEKHA2, PLEKHA3, PLEKHA4, PLEKHA5, PLEKHA8, PLEKHF1, PLIN1, PLTP, PMP2, PON1, PPARA, PPARD, PPARG, PPP5C, PRAM1, PREX1, PRKCI, PROM2, PSAP, PSD, PSD2, PSD4, PSMB4, PTAFR, PTCH1,
PTEN, PTGDS, PTGS2, PXDC1, PXK, PYGL, RAB35, RACGAP1, RAG2, RAPGEF2, RAPGEF6, RARA, RASAL1, RASGRP1, RASGRP2, RASGRP3, RASGRP4, RBP1, RBP2, RBP3, RBP4, RBP5, RBP7, RHO, RLBP1,
RNASE7, RNF34, RORA, RORC, RPH3A, RPH3AL, RPS6KC1, RS1, RUFY1, S100A10, S100A13, S100A8, S100A9, S100G, S1PR1, S1PR2, S1PR3, S1PR4, SBF2, SCAP, SCARB1, SCIN, SCP2, SEC14L2, SEC14L3,
SEC14L4, SELL, SELP, SEPTIN12, SERPINA5, SERPINA6, SESTD1, SGIP1, SH3GL1, SH3GL2, SH3GL3, SH3GLB1, SH3PXD2A, SH3PXD2B, SH3YL1, SHBG, SHC1, SLC22A2, SLC9A1, SNAP91, SNCA, SNX1, SNX10, SNX11, SNX12,
SNX13, SNX14, SNX15, SNX16, SNX17, SNX18, SNX19, SNX2, SNX20, SNX21, SNX22, SNX24, SNX25, SNX27, SNX29, SNX3, SNX30, SNX31, SNX32, SNX33, SNX4, SNX5, SNX6, SNX7, SNX8,
SNX9, SOAT1, SOAT2, SPON2, SPTBN1, SPTBN2, SPTBN4, STAR, STARD10, STARD13, STARD3, STARD4, STARD5, STARD6, STARD7, STARD8, STARD9, STOML2, STX3, SULT1E1, SYP, SYT1, SYT10, SYT11, SYT12,
SYT13, SYT14, SYT16, SYT17, SYT2, SYT3, SYT4, SYT5, SYT6, SYT7, SYT8, SYT9, SYTL1, SYTL2, SYTL3, SYTL4, SYTL5, TC2N, TEC, TECPR1, THBS1, THY1, TIAM1, TIRAP, TLR2,
TLR4, TLR6, TRAF2, TREM2, TRIL, TRIM72, TRIP10, TSPO, TSPO2, TTPA, TULP1, TULP3, TWF1, TWF2, UGT1A1, UGT1A10, UGT1A3, UGT1A4, UGT1A6, UGT1A7, UGT1A8, UGT1A9, UGT2B15, UGT2B17, UGT2B4,
UGT2B7, UNC119, UNC119B, UNC13A, UNC13B, UNC13C, VAMP2, VCP, VDR, VIL1, VNN1, VPS36, WASHC2A, WASHC2C, WDFY1, WDFY3, WDFY4, WDR45, WDR45B, WIPI1, WIPI2, YBX2, ZCCHC14, ZCCHC2, ZFYVE1,
ZFYVE16, ZFYVE19, ZFYVE26, ZFYVE28, ZFYVE9

Gene list: lipid binding
Interacting selectively and non-covalently with a lipid. (Gene Ontology, GO_0008289)
Link: http://amigo.geneontology.org/amigo/term/GO:0008289
